Phenotype: Abnormal spermatogenesis
Species: Homo sapiens
Database: Human Phenotype Ontology gene annotations
Description: Incomplete maturation or aberrant formation of the male gametes.
Identifier: HP:0008669
Synonyms: Impaired spermatogenesis
Parent terms: is a Functional abnormality of male internal genitalia
Child terms with annotated genes: Azoospermia (150); Oligozoospermia (65); Spermatogenesis maturation arrest (18)

Genes with this phenotype in their diseases (64):
- CHEK1 (checkpoint kinase 1): Female infertility due to oocyte meiotic arrest (ORPHA:488191)
- DCAF17 (DDB1 and CUL4 associated factor 17): Woodhouse-Sakati syndrome (ORPHA:3464, very frequent)
- DNAH10 (dynein axonemal heavy chain 10): Male infertility with azoospermia or oligozoospermia due to single gene mutation (ORPHA:399805, very frequent)
- CFTR (CF transmembrane conductance regulator): Male infertility with azoospermia or oligozoospermia due to single gene mutation (ORPHA:399805, very frequent)
- USP9Y (ubiquitin specific peptidase 9 Y-linked): Chromosome Y microdeletion syndrome (ORPHA:1646, very frequent)
- TDRD9 (tudor domain containing 9): Male infertility with azoospermia or oligozoospermia due to single gene mutation (ORPHA:399805, very frequent)
- FANCM (FA complementation group M): Male infertility with azoospermia or oligozoospermia due to single gene mutation (ORPHA:399805, very frequent)
- DNHD1 (dynein heavy chain domain 1): Male infertility with azoospermia or oligozoospermia due to single gene mutation (ORPHA:399805, very frequent)
- DAZ4 (deleted in azoospermia 4): Chromosome Y microdeletion syndrome (ORPHA:1646, very frequent)
- ZSWIM7 (zinc finger SWIM-type containing 7): Male infertility with azoospermia or oligozoospermia due to single gene mutation (ORPHA:399805, very frequent)
- CATIP (ciliogenesis associated TTC17 interacting protein): Male infertility with azoospermia or oligozoospermia due to single gene mutation (ORPHA:399805, very frequent)
- TSPY1 (testis specific protein Y-linked 1): Chromosome Y microdeletion syndrome (ORPHA:1646, very frequent)
- RNF212 (ring finger protein 212): Male infertility with azoospermia or oligozoospermia due to single gene mutation (ORPHA:399805, very frequent)
- CDC20 (cell division cycle 20): Female infertility due to oocyte meiotic arrest (ORPHA:488191)
- SHOC1 (shortage in chiasmata 1): Male infertility with azoospermia or oligozoospermia due to single gene mutation (ORPHA:399805, very frequent)
- KLHL10 (kelch like family member 10): Male infertility with azoospermia or oligozoospermia due to single gene mutation (ORPHA:399805, very frequent)
- KPNA7 (karyopherin subunit alpha 7): Female infertility due to oocyte meiotic arrest (ORPHA:488191)
- DAZ2 (deleted in azoospermia 2): Chromosome Y microdeletion syndrome (ORPHA:1646, very frequent)
- SYCP3 (synaptonemal complex protein 3): Male infertility with azoospermia or oligozoospermia due to single gene mutation (ORPHA:399805, very frequent)
- MSH5 (mutS homolog 5): Male infertility with azoospermia or oligozoospermia due to single gene mutation (ORPHA:399805, very frequent)
- SYCE1 (synaptonemal complex central element protein 1): Male infertility with azoospermia or oligozoospermia due to single gene mutation (ORPHA:399805, very frequent)
- DDX3Y (DEAD-box helicase 3 Y-linked): Chromosome Y microdeletion syndrome (ORPHA:1646, very frequent)
- RBBP7 (RB binding protein 7, chromatin remodeling factor): Male infertility with azoospermia or oligozoospermia due to single gene mutation (ORPHA:399805, very frequent)
- XRCC2 (X-ray repair cross complementing 2): Male infertility with azoospermia or oligozoospermia due to single gene mutation (ORPHA:399805, very frequent)
- PDHA2 (pyruvate dehydrogenase E1 subunit alpha 2): Male infertility with azoospermia or oligozoospermia due to single gene mutation (ORPHA:399805, very frequent)
- TUBB8 (tubulin beta 8 class VIII): Female infertility due to oocyte meiotic arrest (ORPHA:488191)
- DAZ3 (deleted in azoospermia 3): Chromosome Y microdeletion syndrome (ORPHA:1646, very frequent)
- NR5A1 (nuclear receptor subfamily 5 group A member 1): Male infertility with azoospermia or oligozoospermia due to single gene mutation (ORPHA:399805, very frequent)
- NLRP7 (NLR family pyrin domain containing 7): Female infertility due to oocyte meiotic arrest (ORPHA:488191)
- TEX15 (testis expressed 15, meiosis and synapsis associated): Male infertility with azoospermia or oligozoospermia due to single gene mutation (ORPHA:399805, very frequent)
- RPL10L (ribosomal protein L10 like): Male infertility with azoospermia or oligozoospermia due to single gene mutation (ORPHA:399805, very frequent)
- SOHLH1 (spermatogenesis and oogenesis specific basic helix-loop-helix 1): Male infertility with azoospermia or oligozoospermia due to single gene mutation (ORPHA:399805, very frequent)
- TERB1 (telomere repeat binding bouquet formation protein 1): Male infertility with azoospermia or oligozoospermia due to single gene mutation (ORPHA:399805, very frequent)
- NLRP5 (NLR family pyrin domain containing 5): Female infertility due to oocyte meiotic arrest (ORPHA:488191)
- PNLDC1 (PARN like ribonuclease domain containing exonuclease 1): Male infertility with azoospermia or oligozoospermia due to single gene mutation (ORPHA:399805, very frequent)
- TEX14 (testis expressed 14, intercellular bridge forming factor): Male infertility with azoospermia or oligozoospermia due to single gene mutation (ORPHA:399805, very frequent)
- TLE6 (TLE family member 6, subcortical maternal complex member): Female infertility due to oocyte meiotic arrest (ORPHA:488191)
- TERB2 (telomere repeat binding bouquet formation protein 2): Male infertility with azoospermia or oligozoospermia due to single gene mutation (ORPHA:399805, very frequent)
- NLRP2 (NLR family pyrin domain containing 2): Female infertility due to oocyte meiotic arrest (ORPHA:488191)
- CCDC34 (coiled-coil domain containing 34): Male infertility with azoospermia or oligozoospermia due to single gene mutation (ORPHA:399805, very frequent)
- MEIOB (meiosis specific with OB-fold): Male infertility with azoospermia or oligozoospermia due to single gene mutation (ORPHA:399805, very frequent)
- MOV10L1 (Mov10 like RNA helicase 1): Male infertility with azoospermia or oligozoospermia due to single gene mutation (ORPHA:399805, very frequent)
- ATM (ATM serine/threonine kinase): ataxia telangiectasia (OMIM:208900)
- ZMYND15 (zinc finger MYND-type containing 15): Male infertility with azoospermia or oligozoospermia due to single gene mutation (ORPHA:399805, very frequent)
- STAG3 (STAG3 cohesin complex component): Male infertility with azoospermia or oligozoospermia due to single gene mutation (ORPHA:399805, very frequent)
- SPINK2 (serine peptidase inhibitor Kazal type 2): Male infertility with azoospermia or oligozoospermia due to single gene mutation (ORPHA:399805, very frequent)
- TEX11 (testis expressed 11): Male infertility with azoospermia or oligozoospermia due to single gene mutation (ORPHA:399805, very frequent)
- WEE2 (WEE2 oocyte meiosis inhibiting kinase): Female infertility due to oocyte meiotic arrest (ORPHA:488191)
- CT55 (cancer/testis antigen 55): Male infertility with azoospermia or oligozoospermia due to single gene mutation (ORPHA:399805, very frequent)
- FBXO43 (F-box protein 43): Male infertility with azoospermia or oligozoospermia due to single gene mutation (ORPHA:399805, very frequent); Female infertility due to oocyte meiotic arrest (ORPHA:488191)
- LHB (luteinizing hormone subunit beta): hypogonadotropic hypogonadism 23 with or without anosmia (OMIM:228300)
- ZFP36L2 (ZFP36 like 2 zinc finger CCCH-type): Female infertility due to oocyte meiotic arrest (ORPHA:488191)
- GCNA (germ cell nuclear acidic peptidase): Male infertility with azoospermia or oligozoospermia due to single gene mutation (ORPHA:399805, very frequent)
- NANOS1 (nanos C2HC-type zinc finger 1): Male infertility with azoospermia or oligozoospermia due to single gene mutation (ORPHA:399805, very frequent)
- CATSPER2 (cation channel sperm associated 2): Deafness-Infertility Syndrome (OMIM:611102, 3/3)
- DAZ1 (deleted in azoospermia 1): Chromosome Y microdeletion syndrome (ORPHA:1646, very frequent)
- TAF4B (TATA-box binding protein associated factor 4b): Male infertility with azoospermia or oligozoospermia due to single gene mutation (ORPHA:399805, very frequent)
- PADI6 (peptidyl arginine deiminase 6): Female infertility due to oocyte meiotic arrest (ORPHA:488191)
- PANX1 (pannexin 1): Female infertility due to oocyte meiotic arrest (ORPHA:488191)
- RBMY1A1 (RNA binding motif protein Y-linked family 1 member A1): Chromosome Y microdeletion syndrome (ORPHA:1646, very frequent)
- MOS (MOS proto-oncogene, serine/threonine kinase): Female infertility due to oocyte meiotic arrest (ORPHA:488191)
- PATL2 (PAT1 homolog 2): Female infertility due to oocyte meiotic arrest (ORPHA:488191)
- SPAG17 (sperm associated antigen 17): Male infertility with azoospermia or oligozoospermia due to single gene mutation (ORPHA:399805, very frequent)
- STRC (stereocilin): Deafness-Infertility Syndrome (OMIM:611102, 3/3)

Further genes annotated to more specific terms (135):
- ADGRG2 (adhesion G protein-coupled receptor G2)
- ALMS1 (ALMS1 centrosome and basal body associated protein)
- ANK1 (ankyrin 1)
- ANOS1 (anosmin 1)
- ANTXR1 (ANTXR cell adhesion molecule 1)
- AR (androgen receptor)
- ARMC2 (armadillo repeat containing 2)
- ATG4D (autophagy related 4D cysteine peptidase)
- BCL10 (BCL10 immune signaling adaptor)
- BLM (BLM RecQ like helicase)
- BMP2 (bone morphogenetic protein 2)
- BPY2 (basic charge Y-linked 2)
- BRCA1 (BRCA1 DNA repair associated)
- BRCA2 (BRCA2 DNA repair associated)
- BRCC3 (BRCA1/BRCA2-containing complex subunit 3)
- BRIP1 (BRCA1 interacting DNA helicase 1)
- BRWD1 (bromodomain and WD repeat domain containing 1)
- C14orf39 (chromosome 14 open reading frame 39)
- CATSPER1 (cation channel sperm associated 1)
- CCIN (calicin)
- CDY1 (chromodomain Y-linked 1)
- CDY2A (chromodomain Y-linked 2A)
- CEP19 (centrosomal protein 19)
- CFAP20 (cilia and flagella associated protein 20)
- CFAP221 (cilia and flagella associated protein 221)
- CFAP47 (cilia and flagella associated protein 47)
- CFAP54 (cilia and flagella associated protein 54)
- CFAP57 (cilia and flagella associated protein 57)
- CFAP61 (cilia and flagella associated protein 61)
- CFAP65 (cilia and flagella associated protein 65)
- CFAP70 (cilia and flagella associated protein 70)
- CFAP91 (cilia and flagella associated protein 91)
- CHD7 (chromodomain helicase DNA binding protein 7)
- CLDN2 (claudin 2)
- CNBP (CCHC-type zinc finger nucleic acid binding protein)
- CYLC1 (cylicin 1)
- DHX37 (DEAH-box helicase 37)
- DNAH12 (dynein axonemal heavy chain 12)
- DNAH17 (dynein axonemal heavy chain 17)
- DNAH9 (dynein axonemal heavy chain 9)
- DRC1 (dynein regulatory complex subunit 1)
- DUSP6 (dual specificity phosphatase 6)
- DZIP1 (DAZ interacting zinc finger protein 1)
- EMX2 (empty spiracles homeobox 2)
- ERCC4 (ERCC excision repair 4, endonuclease catalytic subunit)
- FAAP100 (FA core complex associated protein 100)
- FANCA (FA complementation group A)
- FANCB (FA complementation group B)
- FANCC (FA complementation group C)
- FANCD2 (FA complementation group D2)
- FANCE (FA complementation group E)
- FANCF (FA complementation group F)
- FANCG (FA complementation group G)
- FANCI (FA complementation group I)
- FANCL (FA complementation group L)
- FGF17 (fibroblast growth factor 17)
- FGF8 (fibroblast growth factor 8)
- FGFR1 (fibroblast growth factor receptor 1)
- FGFR3 (fibroblast growth factor receptor 3)
- FKBP6 (FKBP prolyl isomerase family member 6 (inactive))
- FSHB (follicle stimulating hormone subunit beta)
- GATA4 (GATA binding protein 4)
- GBA1 (glucosylceramidase beta 1)
- GNRH1 (gonadotropin releasing hormone 1)
- GNRHR (gonadotropin releasing hormone receptor)
- HFE (homeostatic iron regulator)
- HJV (hemojuvelin BMP co-receptor)
- HNF1B (HNF1 homeobox B)
- HS6ST1 (heparan sulfate 6-O-sulfotransferase 1)
- HSD3B2 (hydroxy-delta-5-steroid dehydrogenase, 3 beta- and steroid delta-isomerase 2)
- HSFY1 (heat shock transcription factor Y-linked 1)
- IFT74 (intraflagellar transport 74)
- KASH5 (KASH domain containing 5)
- KCNU1 (potassium calcium-activated channel subfamily U member 1)
- KDM5D (lysine demethylase 5D)
- KISS1 (KiSS-1 metastasis suppressor)
- KISS1R (KISS1 receptor)
- KIT (KIT proto-oncogene, receptor tyrosine kinase)
- LHCGR (luteinizing hormone/choriogonadotropin receptor)
- M1AP (meiosis 1 associated protein)
- MAD2L2 (mitotic arrest deficient 2 like 2)
- MAP3K1 (mitogen-activated protein kinase kinase kinase 1)
- MC2R (melanocortin 2 receptor)
- MCM8 (minichromosome maintenance 8 homologous recombination repair factor)
- MRAP (melanocortin 2 receptor accessory protein)
- MSH4 (mutS homolog 4)
- NHLH2 (nescient helix-loop-helix 2)
- NNT (nicotinamide nucleotide transhydrogenase)
- NR0B1 (nuclear receptor subfamily 0 group B member 1)
- NR3C1 (nuclear receptor subfamily 3 group C member 1)
- NSMF (NMDA receptor synaptonuclear signaling and neuronal migration factor)
- NUP210L (nucleoporin 210 like)
- OCRL (OCRL inositol polyphosphate-5-phosphatase)
- PALB2 (partner and localizer of BRCA2)
- PDE11A (phosphodiesterase 11A)
- PMFBP1 (polyamine modulated factor 1 binding protein 1)
- POC1A (POC1 centriolar protein A)
- POR (cytochrome p450 oxidoreductase)
- PRKAR1A (protein kinase cAMP-dependent type I regulatory subunit alpha)
- PROK2 (prokineticin 2)
- PROKR2 (prokineticin receptor 2)
- PRY (PTPN13 like Y-linked)
- PRY2 (PTPN13 like Y-linked 2)
- RAD51 (RAD51 recombinase)
- RAD51C (RAD51 paralog C)
- RFWD3 (ring finger and WD repeat domain 3)
- RPS4Y2 (ribosomal protein S4 Y-linked 2)
- SCP2 (sterol carrier protein 2)
- SEMA3A (semaphorin 3A)
- SEPTIN12 (septin 12)
- SLC29A3 (solute carrier family 29 member 3)
- SLX4 (SLX4 structure-specific endonuclease subunit)
- SOX9 (SRY-box transcription factor 9)
- SPATA22 (spermatogenesis associated 22)
- SPRY4 (sprouty RTK signaling antagonist 4)
- SRY (sex determining region Y)
- STAR (steroidogenic acute regulatory protein)
- STEAP3 (STEAP3 metalloreductase)
- STK11 (serine/threonine kinase 11)
- STK33 (serine/threonine kinase 33)
- SUN5 (Sad1 and UNC84 domain containing 5)
- SYCP2 (synaptonemal complex protein 2)
- TAC3 (tachykinin precursor 3)
- TACR3 (tachykinin receptor 3)
- TEKT3 (tektin 3)
- TXNRD2 (thioredoxin reductase 2)
- UBE2T (ubiquitin conjugating enzyme E2 T)
- VAMP7 (vesicle associated membrane protein 7)
- VCY (variable charge Y-linked)
- WDR11 (WD repeat domain 11)
- WNT4 (Wnt family member 4)
- WT1 (WT1 transcription factor)
- WWOX (WW domain containing oxidoreductase)
- XKRY (XK related, Y-linked (pseudogene))
- ZFPM2 (zinc finger protein, FOG family member 2)
